Organism: Mus musculus
Source: Rat Genome Database disease ontology annotations
Evidence codes: IAGP association of genotype and phenotype; ISO sequence orthology

Genes annotated directly (1):
- Nyx (nyctalopin): IAGP from MouseDO; ISO from OMIM; ISO from ClinVar PMID:11062472

Disease: congenital stationary night blindness 1A
A congenital stationary night blindness that has material basis in mutation in the NYX gene on chromosome Xp11.4.
Identifier: DOID:0110870
Synonyms: congenital stationary night blindness 1A, X-linked; congenital stationary night blindness, type 1A; congenital stationary night blindness, with myopia; CSNB1A; CSNB, complete, X-linked; myopia-night blindness
Parent terms: is a congenital stationary night blindness; is a X-linked recessive disease
